Cell type: Ciliary body cell, Eye
Species: Homo sapiens
Database: CellMarker 2.0
Papers: Multi-species single-cell transcriptomic analysis of ocular compartment regulons. Nature communications 2021 (PMID 34584087)
Tissue: Eye
Condition: normal

Marker genes (1):
- AQP1 (aquaporin 1 (Colton blood group)): experiment (PMID 34584087)
